Organism: Homo sapiens
Source: MSigDB 2026.2.Hs, GO biological process

Members (29):
- NOTCH2 (notch receptor 2)
- RAG2 (recombination activating 2)
- PHF14 (PHD finger protein 14)
- IL10 (interleukin 10)
- DOCK10 (dedicator of cytokinesis 10)
- IL21 (interleukin 21)
- IL40 (interleukin 40)
- POU2AF1 (POU class 2 homeobox associating factor 1)
- ADAM10 (ADAM metallopeptidase domain 10)
- TAOK3 (TAO kinase 3)
- MFNG (MFNG O-fucosylpeptide 3-beta-N-acetylglucosaminyltransferase)
- IRF8 (interferon regulatory factor 8)
- NFKBIZ (NFKB inhibitor zeta)
- FCGR2B (Fc gamma receptor IIb)
- CDH17 (cadherin 17)
- DDRGK1 (DDRGK domain containing 1)
- ST3GAL1 (ST3 beta-galactoside alpha-2,3-sialyltransferase 1)
- DOCK11 (dedicator of cytokinesis 11)
- JMJD1C (jumonji domain containing 1C)
- XBP1 (X-box binding protein 1)
- IL2 (interleukin 2)
- CR1 (complement C3b/C4b receptor 1 (Knops blood group))
- SLAMF8 (SLAM family member 8)
- IL6 (interleukin 6)
- LFNG (LFNG O-fucosylpeptide 3-beta-N-acetylglucosaminyltransferase)
- DLL1 (delta like canonical Notch ligand 1)
- SPI1 (Spi-1 proto-oncogene)
- GPR183 (G protein-coupled receptor 183)
- PTK2B (protein tyrosine kinase 2 beta)

Gene set: GOBP_MATURE_B_CELL_DIFFERENTIATION
mature B cell differentiation
Exact source: GO:0002335
